# NONHSAG032011

Organism: Homo sapiens
Source: miEAA, NPInter mature

microRNAs (14):
- hsa-miR-140-3p
- hsa-miR-192-3p
- hsa-miR-215-5p
- hsa-miR-221-3p
- hsa-miR-224-5p
- hsa-miR-28-3p
- hsa-miR-299-3p
- hsa-miR-375-3p
- hsa-miR-506-3p
- hsa-miR-532-3p
- hsa-miR-613
- hsa-miR-652-3p
- hsa-miR-665
- hsa-miR-9-5p
